Organism: Gallus gallus
Source: Gene Ontology annotations
Aspect: molecular function
Evidence codes: IBA biological aspect of ancestor; IEA electronic annotation

Genes annotated directly (4):
- A0A8V0XUZ9: enables, IBA
- SLC35B4 (solute carrier family 35 member B4): enables, IBA; IEA
- SLC35D1 (solute carrier family 35 member D1): enables, IBA
- TMEM241 (transmembrane protein 241): enables, IEA

GO term: UDP-N-acetylglucosamine transmembrane transporter activity
Enables the transfer of a UDP-N-acetylglucosamine from one side of a membrane to the other. N-acetylglucosamine is a substance composed of N-acetylglucosamine, a common structural unit of oligosaccharides, in glycosidic linkage with uridine diphosphate.
Identifier: GO:0005462
Parent terms: is a pyrimidine nucleotide-sugar transmembrane transporter activity
